GO term: positive regulation of Fc receptor mediated stimulatory signaling pathway
Species: Bos taurus
Database: Gene Ontology annotations
Description: Any process that increases the rate, frequency or extent of the Fc receptor mediated stimulatory signaling pathway.
Identifier: GO:0060369
Synonyms: positive regulation of Fc receptor mediated stimulatory signalling pathway
Parent terms: is a positive regulation of signal transduction; is a positive regulation of immune response; is a regulation of Fc receptor mediated stimulatory signaling pathway
Regulates: positively regulates Fc receptor mediated stimulatory signaling pathway
Child terms with annotated genes: positive regulation of Fc-gamma receptor signaling pathway involved in phagocytosis (1)
Aspect: biological process
Evidence codes: IEA electronic annotation

Genes annotated directly (2):
- PTPRC (protein tyrosine phosphatase receptor type C): involved in, IEA
- CD226 (CD226 molecule): involved in, IEA

Further genes annotated to more specific terms (1):
- APPL2 (adaptor protein, phosphotyrosine interacting with PH domain and leucine zipper 2)
